Organism: Homo sapiens
Source: KEA3, mentha library
Content: binding partners from mentha

Interacting proteins (9):
CDC25B, CDC25C, COPS5, FZR1, KBTBD7, PRKAA1, TRAF6, VCP, WEE1

Kinase: BRSK2 (BR serine/threonine kinase 2)
